Organism: Homo sapiens
Source: Gene Ontology annotations
Aspect: biological process
Evidence codes: IBA biological aspect of ancestor; IEA electronic annotation; IMP mutant phenotype; ISS sequence or structural similarity; NAS non-traceable author statement; TAS traceable author statement

Genes annotated directly (58):
- ANKRD2 (ankyrin repeat domain 2): involved in, NAS PMID:11444853
- CACNA1H (calcium voltage-gated channel subunit alpha1 H): involved in, NAS PMID:9670923
- CAPN3 (calpain 3): involved in, TAS PMID:7720071; TAS PMID:9642272
- CAV3 (caveolin 3): involved in, TAS PMID:10988290
- CHD2 (chromodomain helicase DNA binding protein 2): involved in, ISS; IEA
- CHODL (chondrolectin): involved in, NAS PMID:12079284
- COL6A3 (collagen type VI alpha 3 chain): involved in, TAS PMID:8782832
- COPRS (coordinator of PRMT5 and differentiation stimulator): involved in, ISS
- CTF1 (cardiotrophin 1): involved in, TAS PMID:7862649; TAS PMID:8833032
- CXCL10 (C-X-C motif chemokine ligand 10): involved in, TAS PMID:8798675
- DMD (dystrophin): involved in, NAS PMID:1824797
- EGR3 (early growth response 3): involved in, TAS PMID:9731539
- EMD (emerin): involved in, TAS PMID:7894480; TAS PMID:8589715
- EVC (EvC ciliary complex subunit 1): involved in, TAS PMID:10700184
- FHL1 (four and a half LIM domains 1): involved in, NAS PMID:7626119; IEA
- FHL3 (four and a half LIM domains 3): involved in, TAS PMID:10049693
- FKTN (fukutin): involved in, TAS PMID:9690476
- FXR1 (FMR1 autosomal homolog 1): involved in, IMP PMID:30770808; IEA
- HBEGF (heparin binding EGF like growth factor): involved in, TAS PMID:8347598
- IGF1 (insulin like growth factor 1): involved in, TAS PMID:10448861
- ITGA11 (integrin subunit alpha 11): involved in, TAS PMID:10464311
- ITGA7 (integrin subunit alpha 7): involved in, TAS PMID:9354797; TAS PMID:9590299
- ITGB1BP2 (integrin subunit beta 1 binding protein 2): involved in, TAS PMID:10506186
- KY (kyphoscoliosis peptidase): involved in, IBA
- LAMA2 (laminin subunit alpha 2): involved in, TAS PMID:7550355
- LMNA (lamin A/C): involved in, IMP PMID:10080180
- MAPK12 (mitogen-activated protein kinase 12): involved in, TAS PMID:8633070
- MEF2A (myocyte enhancer factor 2A): involved in, NAS PMID:1516833
- MEF2B (myocyte enhancer factor 2B): involved in, TAS PMID:1516833
- MEF2C (myocyte enhancer factor 2C): involved in, TAS PMID:8455629
- MEF2D (myocyte enhancer factor 2D): involved in, TAS PMID:8269842
- MKX (mohawk homeobox): involved in, IBA; ISS PMID:16408284
- MSTN (myostatin): involved in, TAS PMID:9843994
- MYF5 (myogenic factor 5): involved in, TAS PMID:2311584; IEA
- MYF6 (myogenic factor 6): involved in, IEA
- MYH3 (myosin heavy chain 3): involved in, TAS PMID:2771643
- MYLK (myosin light chain kinase): involved in, IEA
- MYOD1 (myogenic differentiation 1): involved in, TAS PMID:1846704; IEA
- MYOG (myogenin): involved in, IEA
- NEB (nebulin): involved in, TAS PMID:7739042
- POPDC1 (popeye domain cAMP effector 1): involved in, NAS PMID:10441744
- POU6F1 (POU class 6 homeobox 1): involved in, TAS PMID:7908264
- SGCA (sarcoglycan alpha): involved in, TAS PMID:7663524
- SGCB (sarcoglycan beta): involved in, TAS PMID:7581448; TAS PMID:8968749; IEA
- SGCD (sarcoglycan delta): involved in, TAS PMID:8841194; TAS PMID:8842738
- SGCE (sarcoglycan epsilon): involved in, TAS PMID:9405466
- SGCG (sarcoglycan gamma): involved in, TAS PMID:8641426
- SMTN (smoothelin): involved in, TAS PMID:8707825
- SOX6 (SRY-box transcription factor 6): involved in, NAS PMID:11255018
- SPEG (striated muscle enriched protein kinase): involved in, TAS PMID:8663449; IEA
- TAGLN (transgelin): involved in, TAS PMID:9615232
- TBX1 (T-box transcription factor 1): involved in, ISS
- TCF12 (transcription factor 12): involved in, TAS PMID:1312219
- TEAD4 (TEA domain transcription factor 4): involved in, TAS PMID:8921372
- TRIM72 (tripartite motif containing 72): involved in, ISS; IEA
- UTRN (utrophin): involved in, TAS PMID:9288751
- VAMP5 (vesicle associated membrane protein 5): involved in, TAS PMID:9725904
- ZBTB42 (zinc finger and BTB domain containing 42): involved in, IMP PMID:25055871

Further genes annotated to more specific terms (118):
MYL3 POU4F1 SELENON MYH6 STRA6 ENG MSC HAND1 MYOZ3 NPHS1 NRG1 CSRP3 MYLK2 TGFBR1 MYL11 SHOX2 SKI FGFR2 NOTCH1 SKIL EDNRA CHRNA1 EEF2 TCAP DLL1
RYR2 ISL1 RCAN1 CAV2 MED1 RBPJ FOXH1 TNNC1 MIR145 MYH7 PROX1 DLL4 BASP1 TNNT2 DSP MYH14 SMAD7 EFEMP2 LRP2 MT-RNR1 FKBP1A TGFB2 MYL6B MYMX WT1
MYL2 TPM1 NOG RTL1 SCN11A ZFPM1 ACTC1 TGFBR3 IGSF8 LEMD2 CFLAR TCF21 CHRND TGFB1 HEY2 SMAD4 FOXP2 TBX20 MYOM1 KLHL41 EGR2 MEGF10 DES ANKRD1 MYOZ1
MYBPC3 SIX1 SIX4 NEURL1 ACTA1 LMOD3 RYR1 MYOM2 KLHL40 MIR195 PAX7 CNTNAP1 BMPR1A VPS54 CASQ1 DISP1 VRK3 CCNT2 SVIL ZBTB18 TNNI3 PPP3CA MYL6 NKX2-5 TTN
ASS1 FOXL2 COL3A1 PLEC S1PR1 FER1L6 PPP3CB MYORG BMP2 MIR143 PKP2 ZFPM2 MYH15 CAV1 COL6A1 BMP10 LARGE1 MYOZ2

GO term: muscle organ development
The process whose specific outcome is the progression of the muscle over time, from its formation to the mature structure. The muscle is an organ consisting of a tissue made up of various elongated cells that are specialized to contract and thus to produce movement and mechanical work.
Identifier: GO:0007517
Parent terms: is a animal organ development; is a muscle structure development
Child terms with annotated genes: visceral muscle development (1); branchiomeric skeletal muscle development (2); muscle organ morphogenesis (57); skeletal muscle organ development (75)
